Cervical cancer and dysplasia
Homo sapiens, Enrichr library PheWeb 2019

Set type: genes mapped to variants associated with a trait
Resource: http://pheweb.sph.umich.edu/

Genes (25):
AGMO, APBB1IP, ATP10B, CD180, COMTD1, CSMD1, DDX18, EBF2, FOXRED2, GGCT, KDR, KLF4, KLHL14, PNPLA4, PTPN2, RIMBP2, SACK1A, SHANK2, SPEN, SPRY2, SRSF6, TAFA1, TANC1, ZHX1-C8orf76, ZNF503
